Organism: Candidozyma auris
Source: Gene Ontology annotations
Aspect: molecular function
Evidence codes: IEA electronic annotation

Genes annotated directly (2):
- B9J08_002173: enables, IEA
- CJI97_002271: enables, IEA

Further genes annotated to more specific terms (1):
B9J08_002080

GO term: potassium ion transmembrane transporter activity
Enables the transfer of potassium ions (K+) from one side of a membrane to the other.
Identifier: GO:0015079
Synonyms: potassium transporter activity
Parent terms: is a metal ion transmembrane transporter activity
Child terms with annotated genes: high-affinity potassium ion transmembrane transporter activity (1)
